cord
Homo sapiens, Harmonizome dataset GeneRIF Biological Term Annotations

Set type: biological term
Association: gene-biological term associations from literature-supported statements describing functions of genes
Measurement: association by literature curation

Genes (453):
GHSR, TGFB2, BDNF, CD14, GRIA4, INS, FABP4, ICOS, QRFP, S100B, HLA-DRB1, CSH1, NEUROG2, NRG1, PGR, ADIPOQ, TBX21, RBP4, RAD51, CLEC11A, HIF1A, KLRB1, STAT5A, FOXL2, GCG,
IL6, NFATC2, KCNB1, ACE, CDK18, NKX6-1, GRIA2, SOD2, CD38, TGFB1, TNFSF13, CCR7, IL1RN, GRIN3A, TNFRSF17, NEWENTRY, ETV6, FIS1, MFN1, DLL1, NOS2, SCNN1A, PARP1, NCR3, CCL16,
ALK, CDA, GRK2, GHRL, ELAVL1, FGF21, IL5, FCN1, ILK, PTPRC, ABCB1, HDAC11, JAK2, MUC1, LYN, SOX2, HAMP, MIR21, PLA2G2A, CST3, BACH2, MMP9, CHI3L1, DEFB4A, SHH,
KMT2A, CHEK1, TLR3, MTOR, DARS2, RETN, MMP13, STAT3, CRH, DCN, VAPB, ARID5B, AGER, PDGFD, SMAD3, LGALS3, ACKR3, UCP2, VTCN1, LEPR, IL27, SULT2A1, KCNC4, IL21, FOXP3,
BMI1, BRAF, PON1, APP, KLRC1, SELP, NTN1, KLRD1, TGFA, CTSB, UCN, CD200R1, A2M, APEX1, IL4, CNTF, MBL2, MSI1, ITGA1, GLRA1, EDN1, RET, DOK7, RPS6KB1, CCL18,
RUNX1T1, TRPV3, CALCA, LBP, ZBTB16, CTNNB1, OPRM1, OPA1, TNFRSF11B, TGFBR2, TNFRSF9, GATA4, LEP, CD274, ADORA3, KLK3, FGFR1, PLAT, BMP4, VEGFA, AKT1, IGFBP2, IL23A, SOCS1, SOST,
CXCL13, BSCL2, PROM1, NPPA, GDNF, NFKB1, SH2D1A, ENHO, GSTT1, TAC1, FXYD1, MIR17, TNFSF13B, NUCB2, TXN, IL19, CYP1A1, FADS1, CDK4, MMP14, CCL22, TGFBR1, SERPINF1, DRD2, KCNA4,
VGF, CCR5, BCL2, AQP1, IGF1, CHIT1, ACP3, AZGP1, NES, GUCY2D, HAS1, SPP1, GUCA1A, FCGR2B, AR, PRNP, RTN4R, MIR106B, FLVCR1, AFP, EGFR, SREBF1, PTGER3, HMOX2, TLR4,
FASLG, CCNE1, NPPB, GRIA3, IL13, TFPI, TSLP, FGFR2, KITLG, HSD11B1, IL12A, RAC2, CD34, RHOA, CTLA4, CCL4, IL15, IL33R, CASP8, P2RX7, CD163, NOTCH1, FKBP4, ROCK1, KISS1,
CXCL10, XRCC3, BCL2L1, ADAM10, THPO, ARG1, CXCL12, NOS1, DLL4, OLIG2, P2RX2, GLUD1, INHBB, GZMB, IL16, CD19, NANOG, GRN, CSF3, GPHN, RAB25, ST2, IGFBP3, KCNK18, AQP4,
AIMP1, KLRG1, PPARG, ITLN1, GATA3, IL2, CD9, FAS, TEK, IFNG, GLI3, SOD1, FADS2, ERMAP, MMP2, NEFL, APOE, ITGB1, CDK1, ABL1, CXCR4, IL17A, TRPV1, MIR20A, CCND2,
CD8A, CRYAB, HLA-A, SEPTIN9, NTF3, TLR8, CHRNA7, CCL19, IGFBP1, ABCG2, ITGA2, PHF1, MIR223, BGN, PTEN, ETS1, IL12B, CCL5, TP53BP1, CDKN1A, LAMC1, FCN3, POU5F1, F3, CD93,
TERT, DARS1, TNF, NRAS, HSP90AA2P, IL3, MMP8, CRCP, MT2A, SELE, ALS2, MASP2, RARRES2, CDKN2A, ZFPM2, ARHGAP45, FGF2, MAPT, CEBPA, CASP3, ALOX15, EGF, PRKCZ, TLR2, ACSL3,
MPZ, PAPPA, HAS3, ARHGEF28, PTGS2, MYOT, PAX3, TREM2, SNCA, CXCL11, MIF, SUZ12, FNDC5, ICAM1, NOTCH3, AIFM1, MATR3, MCAM, IGF2, EPO, GPLD1, SERPINA12, PVALB, MIR124-1, JAZF1,
PRG2, GJA1, CXCL8, RUNX1, MIR184, MMP1, IL7R, HMGA2, CCL21, PRF1, SOCS3, CD200, REN, NOS3, CALB2, LGALS1, ANG, ANGPT1, CRHR2, MYC, SCGB1A1, CCR3, SLPI, FADS3, SOX9,
CCL3, UTS2, PTPRZ1, MAPK14, CD4, PELO, HLA-G, IGHE, CYP17A1, ABCA1, PABPC1, PTK2, ACTA2, GRIA1, SH3PXD2A, IKZF1, MBP, DNM1L, DPP4, AKAP10, GP6, ADORA1, MKI67, TGFB3, CETP,
BRCA2, AVP, EP300, S100A6, HS3ST5, CRX, CGB3, SEMA3A, MTHFR, MIR9-1, AGT, CSPG4, HDAC2, TRPM3, HRH4, LMX1A, HFE, HAS2, VCAN, HGF, FCER1A, PTX3, INHA, SELL, TRPV4,
SLC31A1, POSTN, SMAD2, KL, E2F1, HMGB1, PRX, MIRLET7C, IL18, TF, CFTR, SMN2, FCN2, CRP, FLT1, APLN, GFAP, ENO2, IL10, HOXB4, LCAT, APOH, H19, JAG1, PDCD1,
BIRC5, OXT, NAMPT
